# Brd9 (bromodomain containing 9)

Organism: Mus musculus
Source: ChIP-Atlas target genes
Method: ChIP-seq peaks within 1 kb of the transcription start site, averaged over public experiments; at most 1,000 genes are listed

Genes ranked by mean peak score (1000):
Sspn, Asmt, Pole3, 4933430I17Rik, Hjurp, A730008H23Rik, Fyco1, Ticrr, Dynlt2a2, Dynlt2a3, Tcte3, Ddx41, Gale, Pold3, Fbxw7, Dnajc16, Sde2, Ermardl1, Med6, Fanci, Gorasp2, Ermard, Nup133, Ermardl2, Rpl3,
Atf6, Ap2m1, Chmp4b, Prcc, Clptm1, Mapkapk5, Ssbp2, Klhl18, Kif9, Vcpip1, Gpn3, Fam216a, Rps12, Pin1, Rlf, AI467606, Snrpc, Rpl9, Lias, Snx17, Eif2b4, Gmfb, Kbtbd7, Prkcsh, Odad3,
Rptor, Cdk5rap2, Erlin2, Rfx1, Timm13, Supv3l1, Fitm2, Ccnt2, Cfap20, Inafm2, Mtrex, Dhx29, Gcdh, Taf9, Rad17, Ak6, Nop14, Grk4, Lrpprc, Cltc, Tmx4, Stk32c, Lrrc27, Epg5, Dyrk1a,
Opa1, Trap1, Ikzf5, Acadsb, Rpl38, Psmb2, Xpnpep3, St13, Ap4e1, Calcoco1, Trappc9, Tmed2, Cenpu, Nudt13, Ifrd2, B9d1, Nfe2, Xpc, Lsm3, Maz, Esyt2, Ppp1r7, Pask, Dhx16, Oasl1,
Vta1, Trappc8, Gspt1, Vps29, Rad9b, Slc35b1, Tmem43, Chchd4, Sympk, Foxa3, Dync1i2, Rnf7, Phf12, Colgalt1, Rpl22, Coasy, Snx15, Psmd3, Nelfa, Ovgp1, Thnsl1, Enkur, Zfp607b, Zfp146, Tbcd,
Tsfm, Abcf2, Gtf2b, Ndufb5, Mrpl47, Tpr, Odr4, Cluh, Stk35, Chmp6, Ndufa10, Xrcc1, 9430015G10Rik, Qtrt2, Ccdc191, Ufl1, Proser1, Nhlrc3, Zcwpw2, Ddx24, Azi2, Wwox, Scaf1, Zbtb22, Aaas,
Oga, Triap1, Gatc, Max, Ubxn1, Mtmr10, Yif1b, Ppp4r3b, Mmachc, Ccdc163, Rsrc2, Kntc1, Tbck, Aimp1, Nuf2, Zscan22, Setdb1, Dus2, Ddx28, Mdh1b, Fastkd2, Actr3, Pafah2, Dgat1, Scrib,
Tmem250, Terf2, Frg1, Eps15, Tmem115, Jund, Trmt5, Slc38a6, Rfc5, Unk, Asb7, Xrra1, Spcs2, Rpl27, Ccdc126, Ankle2, Cdiptos, Cdipt, Cnot1, Cars1, Ap5s1, Prmt5, Hsph1, Clptm1l, Nme1,
Retsat, Elmod3, Arhgap11a, Crebl2, Limk2, Ppil4, Birc5, Csnk1g2, Htra2, Ndufa9, Cactin, Mrpl45, Med18, Btrc, Spns1, Bdp1, Ash2l, Tsn, Ap1g1, Rffl, Zc3h3, Mt1, Tspan4, Riok1, Cage1,
Cep63, Anapc13, Pinlyp, Morf4l1, Sik1, Psmd9, Smg7, Bbs5, Pigu, Nup153, Ints4, Emc7, Polr2l, Wdr90, Akirin1, Rbks, Babam2, Ints10, Fam227b, Dtwd1, Sfi1, Slc35f5, Spty2d1, Sf3b5, Asb1,
Yars1, S100pbp, Tnfaip1, Ift20, Nfkbiz, Snx27, Tedc1, Rpl23, Kif3b, Ppp1r15b, N4bp2l2, Lig4, Rpl35a, Iqcg, Gpatch2l, Slc39a13, Inpp5k, Ppme1, C2cd3, Brpf1, Slc25a32, Dcaf13, Mis18bp1, Phb1, Eftud2,
Dnaaf19, Taf11, Tmtc3, Cep290, Ccdc57, Spa17, Siae, Ddx23, Gar1, Pnkd, Med9, Vrk1, Fam90a1b, Apoo, Malt1, Ifnar1, Cenps, Stxbp4, Cox11, Cog7, Abtb1, Pyroxd1, Usp3, Cnot10, Tnfaip3,
Get4, Timm50, Ccnt1, Lmna, Cfap298, Eif4a3, Dynlt2b, Pprc1, Tfpt, Prpf31, Ctdsp1, Atg16l1, Skic8, Bod1l, Polr3f, Dzank1, Trip4, Eprs1, Rbm39, M6pr, Flad1, Zfp317, Smarcd2, Eapp, Tmem39a,
Cpsf1, Stau1, Wnk1, Usp5, Naa35, Mterf1b, Cdk7, Dffa, Uchl5, Ro60, Ep300, Mrpl35, Srr, Smg6, Kifbp, Ppm1l, Dnaja1, Ndufaf5, Esf1, Denr, Pgghg, Cst3, Slc16a6, Arsg, Slc15a3,
Polk, Cert1, Ncln, Noc4l, Ddx51, Kifc1, Wdr45b, Mterf1a, Mvk, Mmab, Aamp, Gtf3c6, Ap1m1, Fdxacb1, Cfap68, Dcaf1, Gtf3c4, Ddx31, Mapkbp1, Irf2, Ddx20, Ptprf, Kxd1, Otud6b, Cwc25,
Smarcal1, Wdr12, Carf, Clasp1, Polg, Nlrp3, AW549877, Ubr4, Arid1a, Pnrc1, Ddx42, Ccdc47, Tomt, Lamtor1, Etfrf1, Dnai7, Pira6, Srsf7, Banp, Rab5if, Ap2s1, Rhot1, Ranbp2, Wdr43, Rpl24,
Pgk1, Ctse, Kat6a, Derl1, Brd10, Clp1, Ahcyl1, Prkar1b, Dnaaf5, Leng8, Stk25, Pan2, Eif2b5, Cox18, Wdr5, Tsnaxip1, Ranbp10, Timm44, Mtmr14, Pira7, Pira4, Pira11, Nedd8, Gmpr2, Gm14548,
Rpn1, Man1b1, Cherp, Gid8, Spg11, Pigv, Nat10, Napg, Hdlbp, Tchp, Cd300lf, Eif4a1, Fbxo46, Ppp2r1a, Kbtbd3, Ipo9, Aasdhppt, Hyal2, Ccp110, Trak2, Galk2, Cops2, Skic2, Nelfe, Dennd4a,
Nap1l1, Sf3b1, Zfat, Drc8, Kif23, Ptcd1, Cpsf4, Cox5a, Ppp6c, Rtf2, Lonp1, Catsperd, Mettl25, Ccdc59, Dynll1, Nup54, Vps33b, Slc35e1, Krr1, Vps26c, Ddb2, Crem, Snapc2, Lamtor5, Rangap1,
Hint3, Pop7, Kmt2b, Amz2, Ptdss2, Anapc10, Abce1, Chlsn, Rgs14, Sass6, Prepl, Camkmt, Rtcb, Zfp719, Rer1, Morn1, Commd1, Anks3, Dnaaf8, Gtf2h3, Eif2b1, Sdad1, Timm22, Dyrk1b, Fntb,
Peli1, Klhdc10, Nras, Ankrd13d, Lztfl1, Isy1, Zdhhc1, Sh3gl1, Raf1, Pabir1, Aasdh, Atp1a3, Mrpl39, Rab1a, Hibch, Ddit3, Ssna1, Anapc2, Cdk11b, Ndufs7, Get1, Vps18, Psmd12, Birc2, Fancd2,
Emc3, Rfx2, Clpx, Rbm25, Cxxc1, Acox3, Serac1, Gtf2h5, Txnl4b, Dhx38, Taco1, Gpatch1, Ywhae, Elmod2, Zfp622, Cdt1, Parp2, Septin2, Gapvd1, Ciao2a, Abhd4, Ifitm6, Rpgrip1l, Fto, Gss,
Polr2e, Pa2g4, Slc35b4, Ufsp2, Gtf2h4, Cfap96, Abhd13, Oxnad1, Dph3, Naa40, Eif4b, Grcc10, Rbm22, Atrn, Raly, Ep400, Chmp7, BC003965, Tpt1, Pip5k1a, Bbs2, Susd6, Atg5, Dynlt1b, Eif2s1,
Atp6v1d, Tmem209, Thoc1, Ssmem1, Micos10, Birc3, Tomm40, Rbl2, Spi1, Pak1ip1, Pemt, Exd1, Chp1, Hexim2, Mtmr6, Tex14, Myl6b, Ddx5, Cep95, Cmtr1, Aopep, Ahi1, Clpb, Whr1, Dxo,
Cdca3, Atf2, Pisd, Mfn2, Dad1, Rnf40, Cfap119, Utp3, Rps3, Clcn4, Nfat5, Tmem129, Tacc3, Rbx1, Trub2, Tmem147, Dhx8, Arih1, Slc17a5, Kansl3, Atxn7l1, Ubap2l, Ltap1, Borcs7, Ccdc107,
Faf1, Kpna6, Bud13, Srebf2, Rhbdd2, Dnajc10, Dnajb12, Ndufv1, Txndc17, Fzr1, 4933427D14Rik, Desi2, Togaram1, Klhl28, Rexo1, Neurl4, 2810408A11Rik, Dimt1, Acap2, Ubqln4, Lamtor2, Rabgap1, Gtpbp2, Usp48, Ublcp1,
Psma6, Pofut2, Mapre3, Odf2l, Ist1, Ankrd24, Gfus, Arhgap30, Dusp18, 4921536K21Rik, Csnk1g1, Mrpl11, Ebna1bp2, Cfap57, Phb2, Emg1, Gpr84, Wdr27, Rabac1, 1600012H06Rik, Bod1, Cbr4, Rrm1, Gtf2f1, Dhrs9,
Lnpep, Exoc7, Nfx1, Pafah1b2, Ncoa5, Mast3, Uevld, Ift22, Abca1, Brca2, Sorbs1, G3bp2, St3gal2, Ip6k2, Sik2, Phf23, Zbtb26, Abhd11, Eif2b2, Mccc1, Rsbn1, Rrp1, Lims1, Gtf3c1, Katnip,
Utp15, Ankra2, Cnot4, Ube2o, Fam219a, Dnai1, Arid5a, Rnf166, Ctu2, Calm3, Ubn2, Errfi1, Strn, Hmgn2, Prkag1, Mrpl34, Ints2, Sfr1, Rabgef1, Rps29, Gtf2a1, Zc3h10, Zfp729a, Med27, Zbtb40,
Pcm1, E4f1, Polr2a, Nolc1, Ino80d, Rap2a, Slc25a39, Mrpl22, Kif2c, Sirt2, Nfkbib, Mtf2, Hps5, Gtf2h1, Sharpin, Paqr7, Maf1, Eef2kmt, Mrpl19, Heatr1, Capn15, Cdk17, Hspa4, Prr14l, Atg7,
Hmgxb4, Sik3, Msra, Scaf11, Cox6c, Ap1s1, Mbd4, Ift122, Cdca4, Elf1, Pcbp2, Faap24, Josd2, Foxj1, Osbpl8, Lyrm4, Fars2, Ttc32, Tmem127, Ciao1, Nub1, Hspa1l, Hspa1a, Tspoap1, Mycbp,
Wbp4, Als2, Pdss1, Chid1, Ints9, Hmbox1, Sart3, Sgta, Chmp5, Bag1, Slc3a2, Mgat1, Ssbp1, Usp30, Cfap36, Pex3, Adat2, Sphk2, Zfp189, Mrpl50, Itprip, Stk16, Glb1l, Ube2d3, Mrpl44,
Uspl1, Pxn, Thrap3, Rfc4, 1700030J22Rik, Iscu, Ilf2, Reep4, Rbm5, Poc5, Cops8, Timcc, Mrps33, Tpm3, Cabin1, Pdap1, H4f16, Bud31, U2surp, Ttll13, Secisbp2l, Phf20, Sirpa, Rbm8a, Zfp738,
Snrpe, Zfp41, Smndc1, Clcn3, Trrap, Zfyve1, Diaph1, Cbx8, Gatb, Sh3glb1, Kifc5b, Tsga10, Atad5, Chchd3, Nop9, Dhrs1, Ddx47, Gdpgp1, Dhx32, Cib1, Ndufs2, Micu1, Ift57, Haus6, Pbk,
Marf1, Sf3b2, Dido1, Dhcr7, Selenof, Hs2st1, Kat7, Lrrc49, Zfpl1, Cdca5, Arid3a, Matcap2, Wrnip1, Dcps, Usp8, Nup58, Gcc1, Urod, Hectd3, Lsm6, D16Ertd472e, Mthfr, Copg1, Clcn6, Rpl10a,
Nsfl1c, Gsk3a, Epc1, Nup214, Cln3, Atp9b, Sirt6, Pigm, Lair1, Ino80, Soat2, Nudt5, Cdc123, Gcc2, Osbpl9, Ccm2, Sepsecs, Pdcd6, Trmt2a, Ranbp1, Pelp1, Kdm3a, Sec31a, Naa38, Cyb5d1,
Wiz, Mbip, Sertad3, Skp1, Dnajc30, Bud23, Prkrip1, Abhd8, Gm2a, Afg1l, Tyw5, Maip1, Ier3ip1, Erdr1x, Ncaph2, Lmf2, Hat1, Caap1, Nek11, Aste1, Armc1, Rpia, Tmem248, Ndufb6, Ube2i,
Trpm2, Gid4, Picalm, Lmbrd1, Fas, Ubxn2b, Top3b, Plekhf2, Lgals8, Samsn1, Sptlc1, Psip1, Entpd1, Trmt10a, Mttp, Cct4, Tecpr2, Cinp, Ttc14, Slc11a1, Ints14, Snx5, Mgme1, Rgl2, Phf13,
Ccdc181, Apobr, Adnp, Cox7a2l, Tcp1, Mrpl18, Map3k4, Chd8, Limk1, Slain2, Rpl18, Tmem65, Arfgap2, Etfdh, Aph1a, 4930579G24Rik, Azin1, Nup50, Ess2, Scnm1, Lysmd1, Brms1, Hspa9, Atxn2l, Fam168a,
Ndufa13, Eif4ebp1, Kri1, Ccdc174, Tubgcp6, Mink1, Bicd2, Ubox5, Fastkd5, Spen, Wdfy1, Pcid2, Cul4a, Ube2n, Sptan1, Rpl30, Pik3cg, Mib2, Virma, Tnks, Tmem184c, Alyref2, Mob4, Orc5, Mff
